GO term: L-glutamine:D-fructose-6-phosphate transaminase (isomerizing) activity
Species: Candida albicans SC5314
Database: Gene Ontology annotations
Description: Catalysis of the reaction: D-fructose 6-phosphate + L-glutamine = D-glucosamine 6-phosphate + L-glutamate.
Identifier: GO:0004360
Synonyms: glucosamine-6-phosphate isomerase (glutamine-forming) activity; glutamine-fructose-6-phosphate transaminase (isomerizing) activity
Parent terms: is a amino acid transaminase activity
Aspect: molecular function
Evidence codes: IBA biological aspect of ancestor; IDA direct assay; IGI genetic interaction; IMP mutant phenotype; ISS sequence or structural similarity

Genes annotated directly (1):
- GFA1 (glutamine--fructose-6-phosphate transaminase (isomerizing)): enables, IGI with SGD:S000001587 PMID:8636033; IDA PMID:9933591; IDA PMID:15158264; IDA PMID:16169745; 3 more
